Organism: Homo sapiens
Source: miEAA, NPInter mature

microRNAs (121):
hsa-miR-200a-3p hsa-miR-603 hsa-miR-92a-1-5p hsa-miR-4295 hsa-miR-551b-3p hsa-miR-671-3p hsa-miR-4308 hsa-miR-466 hsa-miR-195-3p hsa-miR-27b-3p hsa-miR-4280 hsa-miR-148b-3p hsa-miR-373-3p hsa-miR-3190-5p hsa-miR-30c-1-3p hsa-miR-367-3p hsa-miR-148a-3p hsa-miR-520c-3p hsa-miR-490-3p hsa-miR-3666 hsa-miR-15b-5p hsa-miR-520b-3p hsa-miR-138-2-3p hsa-miR-520a-3p hsa-miR-27a-3p
hsa-miR-607 hsa-miR-20a-3p hsa-miR-3116 hsa-miR-3164 hsa-miR-25-3p hsa-miR-302d-3p hsa-miR-301a-3p hsa-miR-186-3p hsa-miR-26a-2-3p hsa-miR-493-3p hsa-miR-379-3p hsa-miR-520d-3p hsa-miR-520f-3p hsa-miR-875-3p hsa-miR-3119 hsa-miR-34a-3p hsa-miR-142-3p hsa-miR-545-3p hsa-miR-718 hsa-miR-4328 hsa-miR-30b-3p hsa-miR-324-3p hsa-miR-146a-3p hsa-miR-199a-3p hsa-miR-4274
hsa-miR-376a-3p hsa-miR-328-3p hsa-miR-2117 hsa-miR-488-3p hsa-miR-10b-3p hsa-miR-4302 hsa-miR-4273 hsa-miR-320c hsa-miR-3140-3p hsa-miR-943 hsa-miR-509-3p hsa-miR-548n hsa-miR-1297 hsa-miR-23b-3p hsa-miR-3136-5p hsa-miR-3120-3p hsa-miR-454-3p hsa-miR-376a-5p hsa-miR-424-5p hsa-miR-921 hsa-miR-30d-3p hsa-miR-130a-3p hsa-miR-130b-3p hsa-miR-23a-3p hsa-miR-503-3p
hsa-miR-26b-3p hsa-miR-150-3p hsa-miR-128-3p hsa-miR-1207-3p hsa-miR-16-1-3p hsa-miR-548t-5p hsa-miR-4429 hsa-miR-152-3p hsa-miR-3143 hsa-miR-301b-3p hsa-miR-330-3p hsa-miR-199b-3p hsa-miR-32-3p hsa-miR-376c-3p hsa-miR-30a-3p hsa-miR-3180-3p hsa-miR-425-3p hsa-miR-92b-3p hsa-miR-363-3p hsa-miR-376b-3p hsa-miR-23c hsa-miR-15a-3p hsa-miR-497-3p hsa-miR-526b-3p hsa-miR-15b-3p
hsa-miR-4276 hsa-miR-30e-3p hsa-miR-548g-3p hsa-miR-124-3p hsa-miR-599 hsa-miR-194-5p hsa-miR-493-5p hsa-miR-296-3p hsa-miR-582-3p hsa-miR-3065-3p hsa-miR-6866-3p hsa-miR-3153 hsa-miR-320b hsa-miR-188-3p hsa-miR-141-3p hsa-miR-382-5p hsa-miR-631 hsa-miR-548m hsa-miR-619-3p hsa-miR-4325 hsa-miR-181c-3p

microRNA set: ZCCHC2
